# sense organ

Organism: Homo sapiens
Source: TISSUES (Jensen lab), knowledge channel; confidence from 1 to 5
Aspect: BrendaTissueOBO

A bodily structure that receives a stimulus (as heat or sound waves) and is affected in such a manner as to initiate a wave of excitation in associated sensory nerve fibers which convey specific impulses to the central nervous system where they are interpreted as corresponding sensations: RECEPTOR.

Genes annotated directly: confidence 4, UniProtKB-RC (1685):
A4GALT, A8K613_HUMAN, AASDHPPT, ABAT, ABCA12, ABCA13, ABCA4, ABCB10, ABCB8, ABCC5, ABCD4, ABCG1, ABLIM1, ABRAXAS2, ABTB3, ACAD11, ACADS, ACAP2, ACER3, ACOX1, ACSL4, ACSS1, ACSS2, ACTB, ACTG1,
ACTN1, ACTR2, ACTR6, ACVR1B, ADAM15, ADCY4, ADCY6, ADD2, ADGRA3, ADGRF1, ADGRF4, ADGRG4, ADSL, ADSS2, AEBP2, AFG1L, AFG3L2, AGMO, AGO2, AGPS, AGRN, AGTRAP, AHCYL1, AHNAK2, AIPL1,
AK1, AK2, AKNA, AKR1B1, AKR1B15, ALAD, ALDH1A1, ALDH1B1, ALDH3A1, ALDH4A1, ALDOA, ALDOC, ALG11, ALG12, ALOX15, ALS2CL, AMDHD2, AMER2, AMPD1, ANGPTL7, ANK2, ANKRD10, ANKRD13C, ANKRD33, ANKZF1,
ANO2, ANP32E, ANTKMT, ANXA4, AOC2, AP2S1, AP3M1, APIP, APOD, APOE, APOLD1, APP, AQP1, ARB2A, ARF1, ARFGAP2, ARHGAP11A, ARHGAP17, ARHGAP24, ARHGAP32, ARHGAP36, ARHGDIG, ARHGEF10L, ARHGEF19, ARHGEF37,
ARID5B, ARL1, ARL11, ARL4D, ARL6IP4, ARMC10, ARMCX3, ARMS2, ARR3, ARRDC2, ASAP3, ASB15, ASB16, ASB18, ASMT, ASPSCR1, ASRGL1, ASTN2, ATAD2, ATAD3A, ATG16L2, ATG3, ATL1, ATOH7, ATOH8,
ATP13A4, ATP13A5, ATP1A1, ATP1B1, ATP1B2, ATP2A1, ATP2A2, ATP5F1A, ATP5PF, ATP6V1B2, ATP6V1C2, ATP6V1H, ATP8B3, AUNIP, AUP1, B2M, B2RA73_HUMAN, B3GAT3, B4DKV0_HUMAN, B4DLE8_HUMAN, B4GALNT3, B4GALT3, BAG3, BAIAP2L2, BBS12,
BCAR1, BCKDHB, BCL10, BCL2L11, BCL2L13, BCO1, BEST3, BEX3, BFSP1, BFSP2, BIVM, BLOC1S3, BLOC1S5, BMAL2, BNIP2, BOLA2, BOLA2B, BOP1, BPIFA2, BPIFB1, BRF2, BRI3, BRPF1, BRSK2, BSG,
BTBD6, BTN2A2, BTN3A2, BUB1B, BUB3, BZW1, C15orf62, C1GALT1C1, C2CD3, CA12, CA13, CAAP1, CABLES2, CABP1, CABP2, CABP4, CABP5, CACNA1F, CACNA2D4, CACNG6, CAD, CALN1, CALR, CAMSAP1, CAMSAP2,
CAMTA2, CAPRIN1, CAPS2, CAPZA2, CAPZB, CARD8, CASP3, CASP9, CAST, CAT, CBFA2T2, CBFB, CBS, CCDC14, CCDC88B, CCNF, CCNG1, CD44, CDC42EP4, CDC50B, CDC73, CDCA7L, CDH1, CDH23, CDH3,
CDIP1, CDK5RAP2, CDK6, CDKN1A, CDR2, CDS1, CDS2, CDYL, CEACAM6, CENPE, CENPL, CENPP, CEP170B, CERKL, CERS5, CES3, CHD1L, CHD7, CHM, CHN1, CHRM5, CHRNA1, CHRNA10, CHRNA5, CHRNA7,
CHRNB1, CHRNG, CHTOP, CHURC1-FNTB, CIAO2B, CIRSR, CISD2, CKB, CLASP1, CLCA2, CLCN2, CLCN3, CLCN4, CLCN7, CLDN9, CLDND1, CLEC4F, CLNS1A, CLRN1, CLTB, CLUL1, CNFN, CNGA1, CNGB1, CNGB3,
CNOT8, CNPY2, CNRIP1, CNTNAP2, COCH, COG2, COL12A1, COL4A2, COL4A4, COL4A6, COMMD7, COPS5, CORO2A, CORO6, CORO7, CORO7-PAM16, COX6B1, COX6C, CPA6, CPE, CPLX1, CPLX4, CPSF4, CPT1A, CPT1B,
CPT1C, CRB1, CRB2, CRB3, CREB1, CREB3L2, CREBRF, CREG1, CRIPT, CRK, CRMP1, CRX, CRYAA, CRYBB1, CRYBB2, CRYBB3, CRYBG2, CRYBG3, CRYGA, CRYGC, CRYGD, CRYGS, CRYM, CRYZL1, CST5,
CSTA, CTPS1, CTSH, CTSV, CUEDC2, CUL7, CUX1, CWC22, CXCL16, CXCL2, CXXC5, CYP26B1, CYP4F2, CYP4F3, CYP4V2, DACH1, DAPL1, DARS1, DBN1, DBNDD1, DBNL, DCAF11, DCUN1D4, DDIT4L, DDX42,
DDX46, DDX47, DDX50, DDX51, DENND6A, DFFA, DGKI, DGLUCY, DHFR, DHRS3, DHRS7, DHRS9, DIS3L, DLG2, DLGAP5, DLK2, DLX2, DLX3, DMD, DNAH11, DNAH9, DNAJC16, DNPEP, DOCK9, DPH2,
DPH5, DPY19L4, DPYSL2, DPYSL4, DRAM2, DRD2, DSG3, DST, DSTYK, DTD2, DTNB, DTX3L, DUT, DYM, DYNAP, DYNC2H1, E2F2, E4F1, ECH1, ECM2, ECSIT, EDAR, EDC3, EED, EEF1B2,
EEF1G, EFCAB11, EFHD1, EFNB1, EFR3A, EGFLAM, EIF1, EIF2AK1, ELF3, ELOVL4, ELOVL5, EMC8, EML5, EMP1, EMP2, ENO1, ENO2, ENTREP2, EOGT, EPAS1, EPB41L2, EPHA4, EPHA5, EPHA8, EPHB1,
EPRS1, EPS8, ERC1, ERCC5, ERO1A, ERVMER34-1, ESRRG, ESYT1, ETHE1, EXOC7, EXOC8, EXT1, EYA2, EYA3, EYA4, F2R, F2RL2, FABP5, FABP7, FADS1, FADS2, FAIM, FAM120B, FAM13A, FAM161A,
FAM168B, FAM184A, FAM20B, FAM86C1P, FANCE, FANCL, FASN, FASTKD1, FBH1, FBXL4, FBXO44, FERRY3, FES, FETUB, FGF11, FGF12, FGF13, FGF14, FGFBP1, FGFR2, FHL1, FIP1L1, FKBP15, FKBP8, FLYWCH1,
FMN1, FN1, FN3KRP, FNTA, FNTB, FOSL2, FOXE3, FOXP1, FOXP2, FOXRED2, FPGT, FREM2, FRMPD1, FRMPD2, FSAF1, FSCN1, FTO, FUNDC2, FUZ, FXN, FZD1, FZD5, G6PC2, G6PC3, GABRB3,
GABRR1, GABRR2, GALNT14, GALR3, GAPDH, GARS1, GAS2L1, GAS7, GBP6, GDI1, GDPD5, GFM1, GFRA1, GGA2, GINS4, GJA3, GJB7, GLO1, GLRX, GLUD1, GLUD2, GLUL, GLYR1, GMDS, GMPPB,
GNA11, GNAL, GNAS, GNAT1, GNAT2, GNB3, GNE, GNG3, GNGT2, GNL3, GNPTG, GOLGB1, GOLM1, GOLPH3, GON4L, GORASP1, GORASP2, GPC1, GPLD1, GPN2, GPN3, GPR143, GPR152, GPR155, GPR75,
GPX4, GRHL3, GRIK1, GRIPAP1, GRK1, GRK7, GSDMA, GSDME, GSG1, GSK3A, GSK3B, GSN, GSTM4, GSTO1, GTF2F1, GTF2F2, GTF2H3, GUCA1A, GUCA1C, GUCY1B1, GUCY2D, GUCY2F, GUK1, H0YNI0_HUMAN, H2AC18,
H2AJ, H2AZ1, H2BC15, H2BC18, H2BC26, H3-3A, H3-3B, H4C1, H4C11, H4C12, H4C13, H4C14, H4C15, H4C16, H4C2, H4C3, H4C4, H4C5, H4C6, H4C8, H4C9, HACD3, HADHB, HAGHL, HAUS6,
HAUS8, HBEGF, HDAC2, HDAC5, HDAC9, HEBP2, HECTD4, HERPUD1, HES2, HEXA, HEXIM2, HINFP, HINT3, HIRA, HKDC1, HLA-G, HLCS, HLX, HMGB3, HNRNPA0, HNRNPA1, HNRNPC, HNRNPU, HNRNPUL1, HOXC13,
HOXC8, HOXC9, HP, HPCA, HPS3, HPS5, HR, HRH1, HS6ST1, HSCB, HSD17B11, HSD17B14, HSPA2, HTN1, HTN3, HTR1D, HTT, HVCN1, ICE1, IGDCC3, IGF2BP3, IGFBP2, IGFLR1, IGSF21, IL20RB,
IL32, IMMP1L, IMP3, IMPG1, INF2, INHBA, INTS13, INTS3, IP6K1, IP6K3, IQSEC2, IRF3, IRF6, IRS1, ISL2, ISLR, ISOC1, IST1, ITGBL1, ITPK1, ITPRID2, IWS1, JAM3, JMJD7, JPT2,
JTB, KAT14, KAT2A, KCNAB2, KCNB1, KCNC3, KCNE1, KCNIP4, KCNJ12, KCNJ13, KCNJ2, KCNJ5-AS1, KCNMA1, KCNMB4, KCNQ2, KCNQ4, KCNQ5, KCNS1, KCNS3, KCTD10, KCTD12, KCTD16, KDM1B, KDM2A, KDM3B,
KDM5A, KDM5C, KHDRBS3, KIAA0753, KIF12, KIF13A, KIF16B, KIF17, KIF1A, KIF20A, KIF3A, KIF4A, KIFBP, KIFC3, KIRREL2, KITLG, KLF10, KLF4, KLHDC3, KLHL34, KLHL40, KLRG2, KPNB1, KREMEN1, KRT1,
KRT12, KRT13, KRT15, KRT17, KRT3, KRT76, KRT78, KRT84, LACRT, LAMB3, LAP3, LAPTM4B, LARP4, LCLAT1, LCN1, LEPROTL1, LGALS12, LGSN, LIG1, LIM2, LIMS1, LIN37, LMCD1, LMNB1, LMNTD1,
LMO1, LMO4, LONP1, LOXL4, LPCAT1, LRFN4, LRIT1, LRIT2, LRP12, LRP8, LRRC38, LRRC8E, LRRN4CL, LRWD1, LSM1, LSM10, LSP1, LSS, LTA4H, LTK, LUM, LY6D, LYPD2, LYPLA1, LYRM1,
LYSMD3, LYSMD4, LZIC, MACC1, MACROD1, MAK, MALSU1, MAML3, MAN1C1, MANF, MAP3K13, MAP3K5, MAP3K8, MAP4, MATK, MAVS, MBOAT1, MBTD1, MCTS1, MCU, MDM2, MEA1, MED15, MED24, MED25,
MED30, MEF2D, MEGF10, MEIS2, METTL25B, METTL2B, MFAP5, MFGE8, MFSD2A, MGARP, MIA2, MIA3, MIB2, MIER1, MIF, MKRN2, MLPH, MLX, MLYCD, MMP14, MMS19, MOAP1, MON1B, MOSPD3, MPHOSPH9,
MPND, MPP3, MPP4, MPZL2, MPZL3, MR1, MRE11, MRPL18, MRPL22, MRPL51, MRPL57, MRPL58, MRPS23, MRPS27, MRPS34, MRPS5, MRPS7, MSMO1, MSRB2, MTA2, MTARC1, MTF2, MTHFD1, MTHFD1L, MTMR6,
MTNR1B, MTREX, MTRF1L, MTX3, MVP, MXRA8, MYBBP1A, MYBL2, MYBPC1, MYCBP, MYH10, MYH13, MYL11, MYL6, MYLK3, MYO1C, MYO1F, MYO7A, MYOC, MYOG, MYRIP, MZT2B, NAA25, NAA40, NACC1,
NAGPA, NASP, NBAS, NBL1, NCEH1, NDP, NDRG1, NDUFA1, NDUFA5, NDUFAF2, NDUFB11, NDUFV1, NECAP2, NECTIN2, NEDD1, NEFH, NEFM, NELFE, NET1, NETO1, NEUROD1, NEUROG1, NFATC2IP, NFE2L1, NFE2L2,
NFX1, NGF, NHLH1, NIPAL1, NIPAL4, NISCH, NKX2-8, NLRX1, NME2, NME3, NMNAT1, NNAT, NNMT, NOAZFP, NOC4L, NOP2, NOS1, NOS2, NOTCH2NLA, NPDC1, NPEPPS, NPR1, NPR3, NPVF, NR1I3,
NR2C1, NRARP, NRL, NSDHL, NT5C, NUB1, NUBP1, NUCLEOLIN, NUDC, NUDT12, NUDT21, NUDT4, NUDT7, NUDT8, NUMBL, NVL, NXNL1, NYNRIN, OCLM, ODAD3, ODF2, OGA, OGG1, OIT3, OLFM1,
OLFML2A, OLFML2B, OPN1LW, OPN1MW2, OPN1SW, OPRPN, OPTC, OPTN, OR10A4, OR10A5, OR5P2, OR5P3, OR8B8, OR8D1, OR8D2, ORMDL1, OS9, OSBPL9, OTOR, OTP, OTUB2, OTUD4, OTUD7B, OTX1, OTX2,
OXNAD1, P3H2, P3H3, PACS2, PACSIN2, PAFAH2, PAGR1, PAICS, PAIP2, PAK4, PALLD, PALS1, PALS2, PAN2, PAPSS1, PARD6A, PASK, PATL1, PAX6, PAXIP1, PCBP2, PCCA, PCDH15, PCGF6, PCID2,
PCP4, PCSK5, PCSK7, PDAP1, PDC, PDCL3, PDE2A, PDE4C, PDE5A, PDE6A, PDE6B, PDE6C, PDE6G, PDE6H, PDE9A, PDGFD, PDXK, PDXP, PERM1, PERP, PEX5, PEX7, PGM2L1, PGRMC2, PHC2,
PHF20, PHF21B, PHLPP2, PHYHIPL, PIBF1, PID1, PIGM, PIGO, PIK3IP1, PINLYP, PITPNC1, PITX2, PKD2L1, PKM, PKP3, PLA2G2A, PLA2G4B, PLA2G4C, PLA2G4E, PLAG1, PLCB4, PLCH1, PLEKHB1, PLEKHG4, PLEKHG6,
PLGRKT, PLPPR3, PLS1, PNN, PNO1, PNP, PNPLA2, PODN, POF1B, POGZ, POLR1D, POLR3B, POLR3E, POLR3GL, POMP, PORCN, POU4F1, POU4F2, POU6F2, PPARGC1B, PPCDC, PPDPF, PPEF1, PPEF2, PPFIBP2,
PPIP5K1, PPP1R15B, PPP1R3C, PPP2R3A, PPP2R5A, PPP2R5C, PPP2R5D, PPP2R5E, PPP3CC, PPP4R3A, PRDM2, PRELID1, PRELID3B, PREX1, PRKACA, PRKACB, PRKN, PRMT2IP, PRMT6, PROM2, PRR11, PRR4, PRRC2B, PRRT2, PRSS36,
PRTFDC1, PSAP, PSEN1, PSIP1, PSMD12, PSMD3, PSME3IP1, PSMG1, PTBP2, PTCD3, PTGFR, PTH2R, PTK7, PTP4A3, PTPN1, PTPN11, PTPN12, PTPN13, PTPN2, PUS7, PXMP2, PYGM, QTRT2, RAB17, RAB22A,
RAB27A, RAB33B, RAB35, RAB43, RAB5B, RABGGTA, RABL2A, RABL2B, RAD54L2, RAI14, RALA, RALB, RALGAPB, RAN, RANBP3, RAPGEFL1, RARG, RASL12, RASSF2, RAX, RAX2, RBBP4, RBL1, RBM17, RBM43,
RBMXL1, RBP1, RBPJ, RCC1, RCL1, RCVRN, RD3, RDH10, RDH11, RDH8, RDX, REEP5, REEP6, RELT, REPIN1, RERG, RETREG3, RGMA, RGPD4, RGR, RGS16, RGS20, RGS5, RGS9, RHBDD1,
RHBDF2, RHCG, RHO, RHOA, RHOBTB2, RHOC, RIN3, RIPPLY3, RIT1, RNASE10, RNF10, RNF111, RNF123, RNF146, RNF166, RNF213, RNF4, RNF43, RNPC3, RNPS1, ROM1, RORA, RORB, RP1, RP1L1,
RP2, RPAIN, RPAP1, RPE65, RPGR, RPGRIP1, RPL22, RPL27, RPL27A, RPL34, RPL36A, RPL39, RPL7, RPL7A, RPL7L1, RPL9, RPLP1, RPRD1A, RPRML, RPS11, RPS15A, RPS16, RPS19, RPS24, RPS25,
RPS27, RPS29, RPS3A, RPS5, RPS6KB1, RPUSD3, RRAD, RRH, RRM2B, RS1, RSBN1L, RSRC1, RSU1, RTBDN, RTN3, RXRG, S100A12, S100A13, S100A8, SACK1G, SAG, SAMD11, SARS2, SART3, SBNO2,
SBSN, SBSPON, SCAF1, SCAMP2, SCAND3, SCAPER, SCARB2, SCGB1A1, SCIN, SCMH1, SCNM1, SCNN1A, SCNN1D, SCP2, SCPEP1, SCYL1, SDF4, SDHA, SDK2, SEC16B, SEC24A, SEC24B, SEH1L, SEMA4A, SEMA4D,
SENP6, SERAC1, SERPINB1, SERPINB13, SERPINF1, SERPINI1, SETD3, SETX, SF1, SF3A3, SF3B2, SF3B5, SFRP2, SFRP5, SFT2D2, SFXN3, SGCD, SGMS2, SH2B1, SH2D3A, SH3BGRL2, SH3BP4, SH3RF1, SHQ1, SHROOM2,
SIAH1, SIRT3, SIRT5, SIRT6, SIX3, SIX5, SIX6, SKA2, SKP1, SLC12A2, SLC12A4, SLC19A1, SLC19A2, SLC1A7, SLC22A3, SLC24A1, SLC24A2, SLC24A5, SLC25A23, SLC25A24, SLC25A28, SLC25A33, SLC25A4, SLC25A5, SLC25A6,
SLC26A2, SLC26A5, SLC27A3, SLC29A3, SLC29A4, SLC30A6, SLC35A5, SLC37A2, SLC38A1, SLC38A2, SLC38A5, SLC39A11, SLC39A6, SLC44A1, SLC44A2, SLC45A3, SLC46A1, SLC47A1, SLC4A11, SLC4A4, SLC4A7, SLC6A6, SLC6A8, SLC7A11, SLC7A8,
SLPI, SLTM, SLU7, SMAD9, SMARCC1, SMCHD1, SMCR8, SMIM10, SMIM11, SMIM19, SMYD4, SNAP25, SNRPD1, SNX27, SNX6, SOD2, SOX2, SOX7, SOX9, SPAG9, SPATS2L, SPG11, SPG21, SPHK2, SPOUT1,
SPRED1, SPRR1B, SPRR2A, SPRR2D, SPRR3, SPSB3, SPTBN5, SPTSSA, SRD5A1, SRD5A3, SRP54, SRPRB, SRRM2, SSBP3, SSBP4, SSH1, SSPN, SSTR2, SSU72, SSX2IP, ST6GALNAC3, ST6GALNAC5, STAG2, STAMBP, STAT2,
STAT6, STAU2, STIM2, STK3, STOM, STRAP, STX1B, STX4, STXBP3, STXBP4, SUCLA2, SUMF2, SUPT16H, SUV39H1, SYK, SYNCRIP, SYNE1, SYNE2, SYNPR, TAB2, TAB3, TADA2A, TAF15, TAF5L, TAF7L,
TAFA2, TASOR2, TATDN1, TAX1BP1, TAX1BP3, TBC1D7, TBCC, TBCE, TBPL1, TBX20, TCAIM, TCEAL3, TCF7L1, TCN2, TCOF1, TEAD2, TECPR1, TECR, TEF, TEN1, TENT5A, TESK1, TFAM, TFRC, TGFB1,
TGFBR3, TGFBR3L, TGIF2, TGM3, THAP4, THBS3, THEM5, THNSL2, THUMPD3, THY1, TICRR, TIGD6, TIMM50, TIMM8A, TJP3, TM7SF2, TMBIM1, TMC2, TMEM114, TMEM131L, TMEM147, TMEM154, TMEM164, TMEM167B, TMEM169,
TMEM185A, TMEM187, TMEM201, TMEM215, TMEM245, TMEM268, TMEM38A, TMEM50B, TMEM51, TMEM53, TMEM60, TMEM87B, TMOD2, TMPO, TMPRSS11A, TMPRSS11F, TMPRSS2, TMPRSS3, TMSB15A, TMUB2, TMX2, TMX3, TNFRSF10A, TNFRSF11B, TNFRSF1A,
TNFRSF21, TNFSF11, TNNC2, TOLLIP, TOMM20, TOMM40, TOMM40L, TOMM7, TOR3A, TP53INP2, TPD52, TPM1, TPM4, TPPP3, TRAFD1, TRAP1, TRAPPC2L, TREX1, TRIM11, TRIM14, TRIM62, TRIM63, TRIOBP, TRMT10B, TRMT9B,
TRNP1, TSC22D3, TSEN2, TSEN34, TSG101, TSHZ2, TTC5, TTC9C, TTK, TTLL1, TTR, TUBA1A, TUBB2A, TUBD1, TUBGCP3, TUFT1, TULP1, TULP3, TUT1, TXN, TXN2, TXNDC5, TXNIP, TYW5, UBA7,
UBE2D2, UBL3, UBL5, UBN2, UBR3, UBXN4, UEVLD, UGT1A8, UGT2A1, UHMK1, ULK3, UNC119, UNG, UPF3A, UPK1B, UPK3BL1, USF3, USH1G, USP1, USP10, USP11, USP13, USP28, USP3, USP33,
USP47, USP48, USP49, USP9X, USP9Y, UTP14A, UVRAG, VARS2, VCAM1, VCL, VDAC2, VDR, VEGFA, VEZT, VILL, VMA22, VPS26A, VPS26B, VPS35L, VPS36, VPS51, VPS53, VSX1, VWA2, WASHC2A,
WBP1, WBP11, WDCP, WDR1, WDR19, WDR36, WDR44, WDR48, WDR75, WDR81, WDR83OS, WIPF2, WNT5A, XIRP1, XIRP2, XKRX, XRCC1, YARS2, YIPF5, YWHAZ, ZBTB1, ZBTB24, ZBTB40, ZBTB49, ZC2HC1A,
ZC3H11A, ZDHHC13, ZFAND1, ZFAND5, ZFP30, ZFP82, ZFP90, ZFR, ZFYVE1, ZMYND8, ZNF185, ZNF197, ZNF2, ZNF200, ZNF211, ZNF232, ZNF233, ZNF234, ZNF253, ZNF256, ZNF266, ZNF280C, ZNF331, ZNF335, ZNF354A,
ZNF358, ZNF385A, ZNF414, ZNF440, ZNF473, ZNF480, ZNF484, ZNF543, ZNF551, ZNF554, ZNF568, ZNF569, ZNF571, ZNF572, ZNF573, ZNF589, ZNF610, ZNF618, ZNF624, ZNF644, ZNF653, ZNF664, ZNF70, ZNF704, ZNF780A,
ZNF793, ZNF808, ZNF827, ZNF845, ZNF852, ZNHIT1, ZPLD1, ZRANB3, ZSCAN20, ZSWIM9

Identifier: BTO:0000202
Parent terms: part of whole body
Child terms with annotated genes: ear (17); eye (1229); nose (8); tongue (462)
